monocarboxylic acid binding
Homo sapiens, Harmonizome dataset GO Molecular Function Annotations 2025

Interacting selectively and non-covalently with a monocarboxylic acid, any organic acid containing one carboxyl (COOH) group or anion (COO-). (Gene Ontology, GO_0033293)

Link: http://amigo.geneontology.org/amigo/term/GO:0033293
Set type: molecular function
Association: gene-molecular function associations from curated gene annotations
Measurement: association by literature curation

Genes (33):
UGT1A10, AKR1C3, CYP26C1, UGT1A6, UGT1A1, UGT1A4, UGT1A7, PLA2G1B, UGT1A3, UGT2B17, CRABP1, NR2F2, CYP26B1, UGT1A8, SERPINA5, CYP27C1, PYGL, UGT2B7, CYP2W1, AKR1C1, SFTPA2, AKR1C2, UGT2B15, CRABP2, LCN12,
NR1H4, UGT2B4, UGT1A9, NAPEPLD, AKR1C4, CYP26A1, RXRA, RARA
